Organism: Xenopus tropicalis
Source: Alliance of Genome Resources disease annotations
Evidence codes: IEA electronic annotation

Associated genes (1):
- prom1 (prominin 1): implicated via orthology, IEA based on PROM1 (Hsa)

Disease: cone-rod dystrophy 12
A cone-rod dystrophy that has material basis in homozygous or heterozygous mutation in the PROM1 gene on chromosome 4p15.
Identifier: DOID:0111019
Synonyms: CORD12
Parent terms: is a cone-rod dystrophy
